Compound: PD004397
Species: Homo sapiens
Database: Probes & Drugs

Targets (5):
- CDK2 (cyclin dependent kinase 2): biochemical pActivity 6.85
- GAK (cyclin G associated kinase): biochemical pActivity 6.95
- CDK1 (cyclin dependent kinase 1): biochemical pActivity 7.7
- EPHA2 (EPH receptor A2): cellular pActivity 6.03
- KDR (kinase insert domain receptor): biochemical pActivity 7.4
